GO term: glycolipid biosynthetic process
Species: Canis lupus familiaris
Database: Gene Ontology annotations
Description: The chemical reactions and pathways resulting in the formation of glycolipid, a class of 1,2-di-O-acylglycerols joined at oxygen 3 by a glycosidic linkage to a carbohydrate part (usually a mono-, di- or tri-saccharide).
Identifier: GO:0009247
Synonyms: glycolipid anabolism; glycolipid biosynthesis; glycolipid formation; glycolipid synthesis
Parent terms: is a glycolipid metabolic process; is a lipid biosynthetic process; is a carbohydrate derivative biosynthetic process
Child terms with annotated genes: GPI anchor biosynthetic process (26); glycosphingolipid biosynthetic process (27); galactolipid biosynthetic process (3); dolichol phosphate mannose biosynthetic process (2)
Aspect: biological process
Evidence codes: IBA biological aspect of ancestor; IEA electronic annotation

Genes annotated directly (3):
- SCCPDH (saccharopine dehydrogenase (putative)): involved in, IBA; IEA
- ST3GAL4 (ST3 beta-galactoside alpha-2,3-sialyltransferase 4): involved in, IBA; IEA
- ST3GAL6 (ST3 beta-galactoside alpha-2,3-sialyltransferase 6): involved in, IBA; IEA

Genes annotated directly: involved in, IEA (4):
GAL3ST4 GBA2 GAL3ST3 GBA1

Further genes annotated to more specific terms (53):
SPTLC2 PIGM FUT9 PIGP PIGQ DEGS1 PIGO PIGW ST6GALNAC3 ST6GALNAC5 DPM1 A4GALT TM9SF2 PIGC ST6GALNAC6 ST3GAL2 B4GALT3 ARV1 PIGF CWH43 PIGX B4GALT5 KDSR PGAP3 ST6GALNAC4
PIGN MPPE1 PGAP2 PIGL PIGU PIGS ST3GAL1 ST8SIA3 PIGB UGT8 B4GALT4 ST8SIA2 DPM2 ST8SIA6 PIGG UGCG ST8SIA4 PGAP4 PIGV FA2H PIGH B4GALT6 PIGK B3GALT4 B4GALNT1
A3GALT2 PIGZ PLEKHA8
